# Melanoma

Organism: Homo sapiens
Source: Enrichr library Jensen DISEASES
Set type: genes associated with a disease
Resource: http://diseases.jensenlab.org/

Genes (505):
A1CF, ABCA12, ABCA4, ABCA6, ABCB5, ABCC6, ABCC9, ACSM2B, ACSM3, ADAM18, ADAM2, ADAM28, ADAM29, ADAM7, ADAMDEC1, ADAMTS10, ADAMTS18, ADAMTS20, ADAMTS6, ADAMTS7, ADAMTSL3, ADCY1, ADCY8, ADGRB3, ADGRE1,
ADGRG4, ADGRL2, ADGRV1, AKAP6, ALB, ALK, ALPK2, ALPK3, ANGPT1, ANK2, ANK3, ANKRD11, ANO4, ANXA9, AOX1, APC, APOB, ARHGAP29, ARID1A, ARID2, ARNT, ARPP21, ASTN1, ASTN2, ATM,
ATP13A4, ATP13A5, ATP1A2, ATP8B4, ATXN1, AXL, BAP1, BIRC6, BLK, BPIFA3, BPIFB1, BRAF, BRDT, BRINP1, BRINP2, BRINP3, C1S, C3, C6, C8A, C8B, CACNA1D, CACNA1S, CACNG3, CADM2,
CADPS, CAPZA3, CARD11, CASR, CATSPERB, CBL, CCDC141, CCDC60, CD163, CD163L1, CD1B, CD1C, CDH10, CDH18, CDH6, CDH8, CDH9, CDK10, CDKN2A, CENPBD1P, CFAP57, CFH, CFHR5, CFTR, CGNL1,
CHGB, CHL1, CHRM3, CLPTM1L, CLSTN2, CNBD2, CNGB3, CNTNAP2, COL11A1, COL14A1, COL19A1, COL22A1, COL2A1, COL3A1, COL4A5, COL4A6, COL5A1, COL5A2, COL5A3, COL6A3, COL7A1, COLEC10, CPA3, CPED1, CPNE7,
CR2, CRB1, CRISP3, CSMD2, CSMD3, CTNNA3, CTNNB1, CTNND2, CWH43, CYLC2, CYP2C18, CYP2C19, CYP2C9, CYP4F2, DBNDD1, DCAF8L1, DCC, DCHS2, DDX60, DGKI, DMD, DNAH10, DNAH2, DNAH3, DNAH5,
DNAH7, DNAH8, DNAH9, DNER, DOCK2, DPEP1, DPYD, DSC1, DSC3, DSG1, DSG3, DSG4, DSP, DYSF, EDIL3, EFCAB6, EGFR, ENPEP, EPHB2, EPHB6, ERBB4, ERICH3, EVPL, F5, FAM13C,
FANCA, FAT4, FBN2, FBN3, FCGBP, FCRL5, FERMT1, FILIP1, FLACC1, FLG, FLG2, FLNB, FLT1, FMN2, FREM2, FSTL5, FTO, FUT9, FYB2, GALNT14, GALNT17, GHR, GIMAP8, GNA11, GNAQ,
GPC5, GRIA1, GRID2, GRIK1, GRIK2, GRIN2A, GRIN2B, GRIN3A, GRM3, GRM7, GRM8, GUCY1A2, HCRTR2, HECW2, HHIP, HMCN1, HRAS, HTR4, HYDIN, IDH1, IGSF1, IGSF10, IGSF9, IL22RA1, IL36B,
IL7R, ISX, ITGAD, ITGBL1, JAKMIP2, KALRN, KANK4, KCNB2, KCNH5, KCNH6, KCNH7, KCNQ3, KCNQ5, KCNT2, KDR, KHDRBS2, KIAA1217, KIF2B, KIT, KMT2C, KRAS, L1TD1, LAMA1, LAMA2, LAMB3,
LAMB4, LCT, LHCGR, LIFR, LIPI, LMO7, LOXHD1, LRP1, LRP1B, LRP2, LRRC4C, LRRK2, MACF1, MAGEC1, MAGI1, MAGI2, MAP2K1, MARCO, MCF2, MCTP2, MECOM, MED13L, MMP8, MORC1, MOV10L1,
MSR1, MTAP, MTMR7, MUC17, MUC4, MXRA5, MYH1, MYH2, MYH3, MYH4, MYH6, MYH7, MYH7B, MYH8, MYLK, MYOCD, MYOM2, NALCN, NBPF10, NCKAP1L, NCOA6, NDST4, NEBL, NELL1, NETO1,
NEXMIF, NF1, NFASC, NLRP11, NLRP12, NLRP13, NLRP2, NLRP3, NLRP4, NLRP8, NLRP9, NOS3, NOTCH2, NPAP1, NPHS1, NPSR1, NRAS, NRG3, NRXN3, ODAD2, OR13C8, OR4A15, OR52A5, OSBPL10, OSMR,
OTOF, PAK5, PAPPA, PARP1, PCDH15, PCDH18, PCDHA1, PCDHA13, PCDHA5, PCDHA7, PCDHA9, PCDHAC2, PCDHB1, PCDHB8, PCDHGA2, PCSK5, PDE1C, PEG3, PHKA1, PHLDB2, PIGR, PIGU, PKD1L1, PKHD1, PLA2G6,
PLCB1, PLCH1, PLCL2, PLCZ1, PLEKHA7, PLEKHH2, PLG, PPP4R4, PPP6C, PREX2, PRG4, PTEN, PTK2B, PTPRB, PTPRC, PTPRD, PTPRK, PTPRN, PTPRO, PTPRS, PZP, RAC1, RAG2, RASGRF2, RBFOX1,
RBP3, RELN, RFX6, RGS7, RGSL1, ROR2, ROS1, RP1, RYR1, SACK1B, SAGE1, SALL1, SAMD3, SCN10A, SCN11A, SCN1A, SCN2A, SCN3A, SDK1, SEMA3E, SEMG1, SERPINA10, SEZ6L, SF3B1, SGK1,
SI, SIGLEC12, SIPA1L1, SLC15A2, SLC16A9, SLC22A25, SLC45A2, SLC4A8, SLC5A8, SLC6A5, SLC8A3, SLC9A4, SLC9C2, SLCO1B3, SLIT2, SLIT3, SMYD1, SNCAIP, SNX31, SORCS3, SORL1, SOX10, SPAG16, SPAG17, SPATA16,
SPATA18, SPATA33, SPEN, SPHKAP, SPOCK3, SPTB, SPTBN4, SRGAP3, ST18, STAB2, STAC, STK31, SULT1C3, SYK, SYNE1, SYNPO2, SYT10, SYT4, SZT2, TACC2, TAF1L, TBX15, TCF4, TDRD1, TDRD5,
TECTA, TEK, TENM1, TGM3, THEMIS, TIE1, TINAG, TLL1, TLR4, TMEM132B, TNC, TNR, TNS1, TNS4, TP53, TP63, TPO, TPTE, TRERF1, TRIM58, TRIOBP, TRPM2, TRPM3, TRPM6, TRPV5,
TRRAP, TSHZ2, TSKS, TTN, TUBA3C, TYR, UBR4, UGT2B28, UNC79, USH1C, USH2A, USP29, VAV1, VCAN, VPS13A, VPS13B, VPS13C, VPS13D, VWF, WDR49, WDR7, WNK3, XDH, XIRP2, ZNF276,
ZNF318, ZNF385D, ZNF560, ZNF804A, ZNF831
